Organism: Mus musculus
Source: Gene Ontology annotations
Aspect: biological process
Evidence codes: IMP mutant phenotype

Genes annotated directly (1):
- Fgl2 (fibrinogen-like protein 2): acts upstream of or within, IMP PMID:29341118

GO term: negative regulation of memory T cell differentiation
Any process that stops, prevents, or reduces the rate of memory T cell differentiation.
Identifier: GO:0043381
Synonyms: down regulation of memory T cell differentiation; down-regulation of memory T cell differentiation; downregulation of memory T cell differentiation; negative regulation of memory T lymphocyte differentiation; negative regulation of memory T-cell differentiation; negative regulation of memory T-lymphocyte differentiation
Parent terms: is a negative regulation of immune effector process; is a regulation of memory T cell differentiation; is a negative regulation of T cell differentiation; is a negative regulation of immune response
Regulates: negatively regulates memory T cell differentiation
